Organism: Caenorhabditis elegans
Source: Gene Ontology annotations
Aspect: molecular function
Evidence codes: IDA direct assay

Shown not to apply (1):
- D2023.4 (Thialysine N-epsilon-acetyltransferase): enables, IDA PMID:15283700

GO term: diamine N-acetyltransferase activity
Catalysis of the reaction: an alkane-alpha,omega-diamine + acetyl-CoA = an N-acetylalkane-alpha,omega-diamine + CoA + H+.
Identifier: GO:0004145
Synonyms: diamine acetyltransferase activity
Parent terms: is a N-acetyltransferase activity
